microRNA set: pituitary adenoma
Species: Mus musculus
Database: miEAA, MNDR mature

microRNAs (2):
- mmu-miR-124-3p
- mmu-miR-375-3p
